Organism: Escherichia coli K-12
Source: Gene Ontology annotations
Aspect: molecular function
Evidence codes: IDA direct assay

Genes annotated directly (1):
- panZ (PanD maturation factor): enables, IDA PMID:25910242

GO term: acetyl-CoA binding
Binding to acetyl-CoA, an acyl-CoA having acetyl as its S-acetyl component.
Identifier: GO:1905502
Synonyms: acetyl-coenzyme A binding
Parent terms: is a acyl-CoA binding
